Lysergide
Homo sapiens, DSigDB

Evidence: text mining of abstracts

Genes named with it (37):
- ALB (albumin): PMID 20638893, 23033880, 21780119, 20922039, 21602733, 21469142
- BORA (BORA aurora kinase A activator): PMID 23141624, 22986365, 21331485, 24986836, 22398980, 23745738
- CASP3 (caspase 3): PMID 19710408, 23069760, 23069760, 21780923, 21245950, 20951131
- CYLD (CYLD lysine 63 deubiquitinase): PMID 20940783, 23708266, 21137757, 21105416, 20119992
- CYREN (cell cycle regulator of NHEJ): PMID 23084072, 24484256, 21853500, 24530474, 22112137, 24284085
- DNTT (DNA nucleotidylexotransferase): PMID 22354309, 21849425, 21245950, 20553915, 20951131
- EGF (epidermal growth factor): PMID 20406255, 22429860, 23216133, 22789928, 23411991
- F8 (coagulation factor VIII): PMID 22966547, 24205583, 23734085, 19619677, 20178685
- GPSM3 (G protein signaling modulator 3): PMID 23559133, 22364628, 21396840, 24166285, 24320991, 23904872
- GTF2A1L (general transcription factor IIA subunit 1 like): PMID 20411971, 21477806, 20119992, 21881664, 24339217
- HAL (histidine ammonia-lyase): PMID 22857752, 21396840, 24768013, 21414125, 19832725
- HBB (hemoglobin subunit beta): PMID 21629069, 24979441, 22441532, 23516432, 23687140, 23369104
- HMOX1 (heme oxygenase 1): PMID 20722927, 20722927, 22579919, 21668870, 23825923, 21660152
- HTR2A (5-hydroxytryptamine receptor 2A): PMID 23407781, 23745738, 23360120, 23404493, 21276828
- HTR4 (5-hydroxytryptamine receptor 4): PMID 23407781, 20177374, 23360120, 23404493, 23519215, 23519215
- IGLL1 (immunoglobulin lambda like polypeptide 1): PMID 20145542, 22322110, 23218703, 23190713, 22958181
- IGLL2P (immunoglobulin lambda like polypeptide 2, pseudogene): PMID 21489713, 21507512, 24982726, 22613903, 23238170
- IL6 (interleukin 6): PMID 24690561, 24690561, 22415150, 21190890, 23216133, 22157394
- KRT7 (keratin 7): PMID 22291454, 21039847, 25051681, 20847651, 24901489, 23916115
- LTF (lactotransferrin): PMID 21540633, 22784025, 22146703, 21602733, 22197752, 22219635
- LYZ (lysozyme): PMID 23880529, 20658346, 20178690, 23373676, 23033880, 23018655
- MMP9 (matrix metallopeptidase 9): PMID 21386923, 21386923, 20238014, 22789928, 22789928, 23563442
- OPRM1 (opioid receptor mu 1): PMID 20152615, 21276222, 20484690, 22753544, 22306975, 24797245
- OPTN (optineurin): PMID 22415150, 22157394, 22789928, 22466477, 23018656, 22450324
- PLXNA2 (plexin A2): PMID 20093938, 23847729, 24030969, 21747307, 23982471, 23548617
- PLXNA3 (plexin A3): PMID 23021756, 20539234, 22322110, 20168217, 24353885, 22933668
- RHO (rhodopsin): PMID 20151273, 20007829, 21388859, 23837251, 24759978, 20588737
- RHOD (ras homolog family member D): PMID 22599580, 21332875, 23274584, 24747803, 23825923, 22022612
- ROS1 (ROS proto-oncogene 1, receptor tyrosine kinase): PMID 23100198, 24320697, 24416064, 20943856, 22960318
- RUNX2 (RUNX family transcription factor 2): PMID 23202859, 20588395, 22015414, 24150341, 21175164, 25071958
- SLC25A20 (solute carrier family 25 member 20): PMID 22007384, 20831673, 21322203, 23951937, 25020400
- SLC6A8 (solute carrier family 6 member 8): PMID 20506992, 23652492, 25101264, 21030744, 22158462, 22789928
- TAS2R62P (taste 2 receptor member 62, pseudogene): PMID 23033142, 24495908, 19965965, 23425592, 24214386, 24119415
- TLR4 (toll like receptor 4): PMID 23033384, 22450324, 22450324, 22809755, 22809755
- TPM3 (tropomyosin 3): PMID 22695549, 22274334, 22512158, 21137757, 20355610, 24159845
- TRAPPC9 (trafficking protein particle complex subunit 9): PMID 22838201, 23395396, 21051274, 20161973, 22039229, 22332603
- VEGFA (vascular endothelial growth factor A): PMID 22075343, 19499230, 22511848, 21253747, 20962354, 20962354
